# stomach lumen

Organism: Mus musculus
Source: Alliance of Genome Resources curated wild-type expression
Aspect: anatomical structure

Genes expressed here (3):
- Tesc (tescalcin): (TS19, RNA in situ) PMID:19345287
- Cenpu (centromere protein U): (TS19, RNA in situ) PMID:15116101
- Dgkq (diacylglycerol kinase, theta): (TS19, immunohistochemistry) PMID:24079595

Further genes annotated to more specific terms (4):
- Adgre5 (adhesion G protein-coupled receptor E5)
- Akr1c6 (aldo-keto reductase family 1, member C6)
- Atp1b1 (ATPase, Na+/K+ transporting, beta 1 polypeptide)
- Slc2a1 (solute carrier family 2 (facilitated glucose transporter), member 1)

Identifier: EMAPA:18395
Parent terms: part of stomach
Child terms with annotated genes: stomach fundus lumen (2); stomach glandular region lumen (1); stomach proventricular region lumen (3); stomach pyloric region lumen (2)
